Gene set: mask-like facies
Species: Homo sapiens
Database: Harmonizome dataset HPO Gene-Disease Associations
Description: A lack of facial expression often with staring eyes and a slightly open mouth. (Human Phenotype Ontology, HP_0000298)
Link: http://compbio.charite.de/hpoweb/showterm?id=HP:0000298
Set type: phenotype
Association: gene-phenotype associations by mapping disease genes to disease phenotypes
Measurement: association by data aggregation

Genes (36):
MT-TS2, ACTA1, MT-ND5, MT-CO1, DMPK, PAX6, MT-TL1, ATP7A, SMCHD1, FMR1, MT-TW, MT-TQ, ATP13A2, MT-TF, MT-TH, HSPG2, KMT2D, KDM6A, SLC20A2, MT-CO3, MT-TS1, MT-ND1, DCTN1, MT-ND6, MT-ND4,
DUX4, MT-CO2, SLC6A8, PABPN1, MTM1, MAMLD1, PIEZO2, MYH3, FRG1, TH, TRIM32
